Disease: X-linked agammaglobulinemia
Species: Xenopus laevis
Database: Alliance of Genome Resources disease annotations
Description: An agammaglobulinemia that is that has material basis in a mutation in the Bruton's tyrosine kinase (BTK) gene on the X chromosome resulting in X-linked agammaglobulinemia type 1, which is an immunodeficiency characterized by the failure to produce mature B lymphocytes, and associated with a failure of Ig heavy chain rearrangement.
Identifier: DOID:14179
Synonyms: agammaglobulinemia, Bruton tyrosine kinase; agammaglobulinemia, BTK; AGAMMAGLOBULINEMIA, X-LINKED, TYPE 1; Agammaglobulinemia, X-Linked, Type I; AGMX1; Bruton's agammaglobulinaemia
Parent terms: is a X-linked recessive disease; is a agammaglobulinemia
Child terms with annotated genes: immunodeficiency 61 (2)
Evidence codes: IEA electronic annotation

Associated genes (1):
- btk.L (Bruton tyrosine kinase L homeolog): implicated via orthology, IEA based on BTK (Hsa)

Further genes annotated to more specific terms (2):
sh3kbp1.L, sh3kbp1.S
